eiF2alpha phosphorylation in response to endoplasmic reticulum stress
Mus musculus, Gene Ontology annotations

The addition of a phosphate group on to the translation initiation factor eIF2alpha, as a result of endoplasmic reticulum stress.

Identifier: GO:0036492
Synonyms: eiF2alpha phosphorylation in response to ER stress; regulation of translation initiation by eiF2alpha phosphorylation in response to endoplasmic reticulum stress
Parent terms: is a regulation of translational initiation by eIF2 alpha phosphorylation; is a regulation of translation initiation in response to endoplasmic reticulum stress
Aspect: biological process
Evidence codes: IMP mutant phenotype

Genes annotated directly (1):
- Eif2ak3 (eukaryotic translation initiation factor 2 alpha kinase 3): involved in, IMP PMID:17707796
